GO term: oxoglutarate dehydrogenase complex
Species: Candida tropicalis MYA-3404
Database: Gene Ontology annotations
Description: A multi-enzyme complex that catalyzes the oxidative decarboxylation of alpha-ketoglutarate (also known as 2-oxoglutarate) to form succinyl-CoA. The complex comprises multiple copies of three enzymes referred to as E1, E2 and E3: oxoglutarate dehydrogenase (lipoamide) (E1), dihydrolipoamide S-succinyltransferase (E2) and dihydrolipoamide dehydrogenase (E3). Additional proteins may also be present.
Identifier: GO:0045252
Synonyms: alpha-ketoglutarate dehydrogenase complex; dihydrolipoamide S-succinyltransferase complex; KGDHC
Parent terms: is a tricarboxylic acid cycle heteromeric enzyme complex; is a alpha-ketoacid dehydrogenase complex; is a transferase complex
Aspect: cellular component
Evidence codes: IEA electronic annotation

Genes annotated directly (1):
- KGD2 (alpha-ketoglutarate dehydrogenase): part of, IEA
